NKD2 (Homo sapiens): relations recorded in curated interaction databases

NKD2 interacts with ANAPC11 (BioGRID) [PMID 21988832]; ARMT1 (IntAct/BioGRID) [PMID 26186194, 28514442, 33961781]; ATF1 (BioGRID) [PMID 21988832]; CAV1 (BioGRID) [PMID 20177058]; CDH1 (BioGRID) [PMID 20177058]; CDKN1A (BioGRID) [PMID 21988832]; CHMP4A (BioGRID) [PMID 33961781]; DVL1 (IntAct/BioGRID) [PMID 20177058]; FBXO7 (BioGRID) [PMID 27503909]; FUS (IntAct/BioGRID) [PMID 21988832]; FXR1 (IntAct/BioGRID) [PMID 21653829]; FXR2 (IntAct/BioGRID) [PMID 21653829]; GRB2 (BioGRID) [PMID 21988832]; LNX1 (BioGRID) [PMID 22087225]; MARCHF5 (BioGRID) [PMID 34964862]; PLS1 (IntAct/BioGRID) [PMID 26186194, 28514442, 33961781]; PMVK (IntAct/BioGRID) [PMID 28514442]; PRNP (BioGRID) [PMID 36543142]; RCHY1 (IntAct/BioGRID) [PMID 21988832]; RNF25 (IntAct/DIP/BioGRID) [PMID 18757723]; RNF4 (BioGRID) [PMID 29180619]; RNF43 (BioGRID) [PMID 34702444]; RPS27A (DIP) [PMID 18757723]; TGFA (IntAct/DIP/BioGRID/HPRD) [PMID 15064403, 18757723]; TNFRSF1B (BioGRID) [PMID 33961781].
NKD2 interacts with TSC1 (IntAct/BioGRID) [PMID 21653829]; UBA52 (DIP) [PMID 18757723]; UBB (DIP) [PMID 18757723]; UBC (IntAct/DIP) [PMID 18757723]; UBE2D2 (IntAct/BioGRID) [PMID 26186194, 28514442]; UBE2E3 (BioGRID) [PMID 26186194, 33961781]; VDR (BioGRID) [PMID 21988832]; WWOX (IntAct) [PMID 25678599]; YWHAB (IntAct/BioGRID) [PMID 28514442, 33961781, 36931259]; YWHAE (IntAct/BioGRID) [PMID 26186194, 28514442, 33961781, 35271311, 36931259]; YWHAG (IntAct/BioGRID) [PMID 28514442, 33961781, 36931259]; YWHAH (IntAct/BioGRID) [PMID 36931259]; YWHAQ (BioGRID) [PMID 33961781]; YWHAZ (IntAct/BioGRID) [PMID 26186194, 28514442, 33961781, 35271311].